Organism: Homo sapiens
Source: Enrichr library GWAS Catalog 2025
Set type: genes mapped to variants associated with a trait
Resource: https://www.ebi.ac.uk/gwas

Genes (9):
BMAL1 FADS2 HFE NAT2 SLC40A1 TF TFRC TMPRSS6 WDR75

Gene set: IRON STATUS BIOMARKERS (TRANSFERRIN LEVELS)
